# E2F4 myocyte mm9

Organism: Mus musculus
Source: Enrichr library ENCODE TF ChIP-seq 2015
Set type: target genes near binding peaks of a transcription factor in ChIP experiments
Resource: http://genome.ucsc.edu/ENCODE/downloads.html

Genes (2000):
0610040B10Rik, 1110020A21Rik, 1110038F14Rik, 1110059E24Rik, 1700001G17Rik, 1700003E16Rik, 1700003G18Rik, 1700007L15Rik, 1700028E10Rik, 1700066M21Rik, 1700084E18Rik, 1700123M08Rik, 1810009A15Rik, 1810010H24Rik, 1810014B01Rik, 1810055G02Rik, 2010109A12Rik, 2210408I21Rik, 2410006H16Rik, 2610005L07Rik, 2610020C07Rik, 2610316D01Rik, 2700099C18Rik, 2810408A11Rik, 2900009J06Rik,
3830408C21Rik, 4833420G17Rik, 4930405A21Rik, 4930426L09Rik, 4930465K10Rik, 4930503L19Rik, 4930515G01Rik, 4930549G23Rik, 4930563E22Rik, 4930579G24Rik, 4930593A02Rik, 4933405L10Rik, 4933421O10Rik, 5430402O13Rik, 5430416N02Rik, 6030458C11Rik, 6230400D17Rik, 6330549D23Rik, 9130401M01Rik, 9430015G10Rik, A230056P14Rik, A430005L14Rik, A630089N07Rik, AA543186, Aaas,
Aagab, Aarsd1, Abca2, Abcb7, Abcc5, Abcf2, Abhd1, Abhd12, Abhd8, Abraxas1, Acbd3, Acd, Acsl3, Actn4, Actr1b, Actr3, Actr6, Acyp1, Adam17, Adamts4, Adat1, Adgre5, Adissp, Adnp2, Adpgk,
Adprh, Adprm, Adprs, ADSS, Aff1, Afg2a, Agap1, Agbl3, Agfg2, Agk, Ago3, Agpat5, Agps, Ahcyl1, AI316807, AI506816, AI597468, Aip, AK010878, Ak2, Akain1, Akap10, Akap11, Akap8, Akirin1,
Akirin2, Akr1b1, Aldh7a1, Alg10, Alg14, Alg6, Alg8, Alkbh7, Alms1, Amotl2, Anapc1, Anapc11, Angptl2, Ankfy1, Ankhd1, Ankle1, Ankle2, Ankmy2, Ankra2, Ankrd26, Ankrd40, Ankrd46, Ankrd54, Ankrd9, Ap1g1,
Ap1s1, Ap2b1, Ap3m1, Ap3s2, Ap5m1, Ap5s1, Apaf1, Apbb2, Apex2, Apip, Aplf, Apmap, Apool, Appbp2, Appbp2os, Appl1, Arb2a, Areg, Arf6, Arfgap2, Arfgap3, Arhgap11a, Arhgap39, Arhgdia, Arhgef39,
Arid5a, Ark2n, Arl13b, Arl15, Arl6ip1, Arl6ip5, Arl6ip6, Arln, Arpc5l, Arrb2, Asah1, Asap1, Asb3, Asb6, Asf1b, Asnsd1, Aspscr1, Atf6, Atf7ip, Atf7ip2, Atg4c, Atg5, Atic, Atl2, Atm,
Atp10a, Atp13a1, Atp5mc2, Atp5mc3, Atp5mf, Atp6ap1, Atp6v1c1, Atpaf2, Atrip, Rad54l, Atxn2l, Aup1, Aurka, AV039307, AV051173, Axl, B230219D22Rik, B330016D10Rik, B3gat3, B3GNT1, B4galt7, Babam2, Bag4, Bag6, Baiap2,
BC017158, BC029722, BC030307, BC068281, Bcdin3d, Bckdk, Bcl2l1, Bclaf1, Bclaf3, Bcs1l, Bdp1, Bet1, Bicd2, Bin1, Blmh, Blvra, Bnip1, Bnip2, Bnip3l, Bod1l, Bola1, Brca1, Brca2, Brd1, Brip1,
Brme1, Bsg, Btg1, Btrc, Bub1, Bub1b, Bub3, C030006K11Rik, C130036L24Rik, C1d, C2cd2, C2cd3, C2cd5, C630043F03Rik, C78339, C9orf72, Cab39l, Cabin1, Cad, Calm1, Calm3, Calr, Camkk1, Capns1, Caprin1,
Caprin2, Cars1, Cars2, Cbl, Cbx1, Cc2d1b, Ccar1, Ccdc122, Ccdc134, Ccdc138, Ccdc15, Ccdc150, Ccdc167, Ccdc34, Ccdc57, Ccdc62, Ccdc85b, Ccn1, Ccna2, Ccnb2, Ccnc, Ccni, Ccnt2, Cct2, Cct4,
Cct5, Cct6b, Ccz1, Cdan1, Cdc123, Cdc23, Cdc42, Cdc42ep4, Cdc6, Cdca3, Cdca5, Cdca8, Cdk1, Cdk2, Cdk4, Cdk5rap1, Cdk5rap2, Cdk5rap3, Cdkal1, Cdkn3, Cdt1, Cebpa, Cebpb, Cebpg, Cenpa,
Cenpe, Cenpi, Cenpn, Cenpq, Cenps, Cenpt, Cenpw, Cep120, Cep128, Cep131, Cep295, Cep41, Cep57, Cep72, Cep78, Cep83os, Cep85, Cers5, Cetn4, Cfap184, Cfap20, Cfap298, Chaf1b, Chchd1, Chchd3,
Chchd7, Chd1l, Chek1, Chek2, Cherp, Chlsn, Chp1, Chsy1, Chtf18, Chtf8, Chtop, Ciao1, Ciapin1, Cinp, Cirbp, Cisd1, Cited2, Ciz1, Ckap2, Ckap2l, Cklf, Cks1b, Clasp2, Clcc1, Clcn7,
Cldn25, Clhc1, Clic4, Clk4, Clp1, Clpb, Clptm1l, Cltc, Cluh, Clybl, Cmss1, Cmtr1, Cnbp, Cnih1, Cnih4, Cnksr3, Cnnm3, Cnot1, Cnot10, Cnot3, Cnot4, Cnot9, Cntln, Cntrl, Cntrob,
Coa6, Coa7, Cog4, Cog6, Cog8, Commd10, Commd2, Commd5, Commd9, Copg1, Cops2, Cops4, Cops6, Cops7a, Cops7b, Coq2, Coq6, Coq7, Coq8a, Cotl1, Cox5a, Cox7a2, Cox7c, Cox8a, Cpap,
Cplane2, Cpsf3, Cpsf4, Cptp, Creb5, Crebzf, Crip2, Crk, Csrp1, Csrp2, Cstf1, Cstf2t, Ctbs, Ctdspl2, Cth, Ctnna3, Ctnnb1, Ctnnbl1, Ctsl, Ctxnd1, Cwf19l1, Cxcl10, Cyp4f41-ps, Cyp51, Cyren,
D030056L22Rik, D2hgdh, D930007P13Rik, Dag1, Dbnl, Dbr1, Dcaf10, Dcaf12, Dcaf13, Dcaf15, Dcaf7, Dclre1b, Dcp1a, Dctpp1, Ddhd1, Ddias, Ddost, Ddx1, Ddx19a, Ddx20, Ddx21, Ddx27, Ddx39b, Ddx41, Ddx42,
Ddx46, Ddx47, Ddx5, Ddx50, Ddx51, Ddx56, Ddx59, Dennd5b, Depdc1a, Depdc1b, Depdc5, Derl1, Dffa, Dffb, Dhdds, Dhrs13, Dhrs3, Dhrs7b, Dhx15, Dhx9, Diaph1, Dido1, Dis3, Dlst, Dmp1,
Dna2, Dnajb1, Dnajb11, Dnajb12, Dnajc11, Dnajc14, Dnajc19, Dnajc2, Dnajc8, Dnajc9, Dnlz, Dnmbp, Dnmt3b, Dohh, Dolk, Dop1a, Dph2, Dph3, Dpy19l4, Dr1, Drc2, Drg2, Dsn1, Dstyk, Dtnbp1,
Dtymk, Dus1l, Dusp12, Dusp7, Dym, Dync1h1, Dync2i2, Dynlt2b, E2f2, E2f3, Ears2, Ecd, Ece1, Ect2, Edc3, Edem1, Eed, Eef1akmt1, Eepd1, Efcab11, Eftud2, Ehd3, Ehmt1, Eif1ad, Eif2a,
Eif2ak2, Eif2ak3, Eif2b1, Eif2d, Eif2s2, Eif3a, Eif3e, Eif3l, Eif4a1, Eif4a2, Eif4a3, Eif4b, Eif5, Eif5b, Emc1, Emc2, Emc3, Emc7, Eme1, Emg1, Enc1, Entr1, Ep400, Epb41l4aos, Epn2,
Ercc5, Ercc6l, Erfe, Eri2, Erlin1, Ero1a, Ero1b, Erp29, Errfi1, Esco2, Esf1, Espl1, Ess2, Etaa1, Etf1, Etnk1, Evl, Exd1, Exoc4, Exog, Exosc2, Exosc4, Exosc6, Exosc7, Eya3,
Fadd, Fads1, Fads3, Faim, Fam110a, Fam133b, Fam135a, Fam149b, Fam167a, Fam168b, Fam219b, Fam3c, Fam91a1, Fanca, Fancd2, Fanci, Fancm, Fau, Fbln1, Fbln2, Fbxl7, Fbxo10, Fbxo42, Fbxo46, Fbxo47,
Fbxo48, Fbxw2, Fech, Fem1a, Fen1, Fgd6, Fhl4, Fhod1, Fignl1, Fkbp2, Fkbp3, Fkbp4, Fkbp5, Flcn, Fmn1, Fn1, Fnbp4, Fndc3b, Fnip1, Fntb, Fos, Foxd2os, Foxm1, Foxn4, Foxp4,
Fra10ac1, Fsaf1, Fto, Fut8, Fyttd1, Fzd4, G2e3, G3bp1, G3bp2, Gabpb1, Gabpb2, Gadd45b, Gadd45g, Galns, Galnt10, Gars1, Gas2l3, Gata2, Gatc, Gatm, Gcnt4, Gcsh, Gemin2, Gemin4, Gemin5,
Gemin6, Gen1, Gfm1, Gfus, Ggnbp2, Gid4, Gin1, Gins1, Gins2, Gins3, Gins4, Gipc1, Gle1, Glg1, Glod4, Glt8d2, Gm10052, Gm10549, Gm10785, Gm12191, Gm12522, Gm16062, Gm16576, Gm17769, Gm20604,
Gm20605, Gm3604, Gm38431, Gm4285, Gm4532, Gm4890, Gm4925, Gm5464, Gm5577, Gm5643, Gmfb, Gmps, Gnasas1, Gnb1l, Gnb2, Gnl2, Gnl3, Gnpat, Gnpda1, Golga7, Golim4, Gopc, Gorab, Gorasp2, Gpi1,
Gpn2, Gpn3, Gpr137c, Gpr19, Gpsm2, Gramd1a, Grn, Grwd1, Gsdmd, Gt(ROSA)26Sor, Gtf2a1, Gtf2f2, Gtf2ird1, Gtf2ird2, Gtf3c3, Gtse1, Gzf1, H1f2, H1f4, H2ac10, H2ac12, H2ac22, H2az2, H2bc18, H2bc9,
H3c10, H3c3, H3f3a, H4c11, H4c12, H4c14, H4c4, H4c6, H4c8, H6pd, Hace1, Hacl2, Hars1, Haspin, Hat1, Haus1, Haus2, Haus3, Haus4, Haus5, Haus6, Hcfc2, Ppox, Hdac10, Hdgf,
Hdgfl2, Hdhd3, Heatr5a, Helb, Hells, Helq, Herc4, Herpud2, Hes6, Hexa, Hexim1, Hif1a, Hip1, Hipk3, Hk2, Hmbs, Hmg20b, Hmga1, Hmgxb4, Hmox1, Hnrnpa0, Hnrnpa1, Hnrnpab, Hnrnpr, Hnrnpu,
Hnrnpul2, Cpd, Homer3, Hpf1, Hsf1, Hsp90aa1, Hspa14, Hspa5, Hspe1, Htra2, Hus1, Hyou1, Hypk, Ice2, Id1, Idh3b, Idi1, Ier2, Ier3ip1, Ifit2, Ifrd1, Ifrd2, Ift140, Ift80, Ighmbp2,
Ilk, Immt, Incenp, Ing1, Ing2, Ing3, Inip, Rif1, Insr, Ints14, Ints3, Ints4, Ints5, Ints9, Ipo11, Iqcg, Iqck, Iqgap3, Irf1, Irf2bp1, Isy1, Itgav, Itgb1bp1, Itgb3bp, Itprip,
Ivns1abp, Jak2, Josd1, Kansl2, Kansl3, Katna1, Katnal2, Katnbl1, Kbtbd4, Kbtbd6, Kctd5, Kctd7, Kdelr3, Kdm1a, Kdm4d, Kdm7a, Kdsr, Khdc4, Kif11, Kif15, Kif18a, Kif18b, Kif20b, Kif22, Kif24,
Kif2c, Kif4, Kifc5b, Kin, Sco1, Kiz, Klf10, Klf11, Klf4, Klf9, Klhdc4, Klhl11, Klhl20, Klhl25, Kmt5a, Kpna1, Kpna2, Kpna4, Kras, Kxd1, L3mbtl2, Larp4b, Lats2, Lbh, Lca5,
Lclat1, Ldlr, Lemd2, Leprot, Letm1, Lfng, LHFP, Lias, Lin52, Lin54, Lin9, Lmcd1, Lmf2, Lmna, Lmnb2, Lockd, Lonrf1, Lrch4, Lrrc20, Lrrc40, Lrrc49, Lrrc58, Lrrc8c, Lrrcc1, Lsm10,
Lsm11, Lsm14b, Lsm2, Lsm3, Lsm4, Lsm5, Lsm6, Ltn1, Ltv1, Luc7l2, Lyar, Lyset, Lyst, Lztr1, Lzts3, Macrod1, Mad1l1, Mad2l1, Mad2l1bp, Magi1, Magi3, Magoh, Malat1, Maml3, Man1b1,
Man2c1, Map1a, Map2k7, Mapk14, Mapk1ip1, Mapk1ip1l, Mapk6, Mapk9, Mapre1, Mapt, Marchf7, Marcks, Mars1, Mars2, Mast4, Matcap1, Matcap2, Matn3, Matr3, Mbd2, Mbd3, Mbd4, Mbip, Mboat1, Mcm10,
Mcm3ap, Mcm5, Mcm6, Mcm7, Mcoln1, Mcph1, Mcrip1, Mcrs1, Mdc1, Mdp1, Med23, Med4, Med6, Med9, Med9os, Mef2a, Mef2b, Melk, Men1, Mepce, Metrn, Mettl16, Mettl25, Mettl9, Mex3c,
Mfap1a, Mfap3l, Mgme1, Mief2, Mindy4, Minpp1, Mipol1, Mir5122, Mis18a, Miso1, Mitd1, Mki67, Mlh1, Mlx, Mmaa, Atr, Mmgt1, Mmgt2, Mms22l, Mnd1, Moap1, Mob1a, Mob1b, Mob4, Morn1,
Mpc2, Mpdu1, Mphosph8, Mplkip, Mprip, Mpzl1, Mre11a, Mreg, Mrm1, Mrm2, Mrm3, Mrnip, Mrpl1, Mrpl10, Mrpl12, Mrpl16, Mrpl27, Mrpl28, Mrpl39, Mrpl41, Mrpl43, Mrpl49, Mrpl53, Mrps17, Mrps18a,
Mrps2, Mrps22, Mrps23, Mrps27, Mrps33, Mrps6, Mrto4, Msantd2, Msh2, Msh3, Msh5, Msh6, Msrb1, Msrb3, Mtap, Psap, Mtcl1, Mtdh, Mtf2, Mtfr2, Mthfd1, Mtr, Mtres1, Mtrr, Mtx2,
Mutyh, Mybl2, Myef2, Myg1, Myh10, Myl12a, Myo10, Myo19, Myod1, Mzt2, Naa16, Naa38, Naa40, Naa50, Naa60, Nabp1, Nacc1, Nacc2, Nadk2, Nagk, Nanp, Nans, Nap1l1, Naxe, Nbn,
Ncapg, Ncapg2, Ncaph, Ncaph2, Nckipsd, Ncoa3, Ndc80, Nde1, Drg1, Ndufab1, Ndufaf5, Ndufb6, Ndufb8, Ndufc2, Ndufs3, Ndufs6, Ndufv1, Necap1, Nedd1, Nedd4, Neil3, Nelfcd, Nelfe, Nemp1, Nemp2,
Nes, Net1, Neu1, Nfat5, Nfx1, Nfya, Nfyb, Nherf1, Nhp2, Nip7, Nipa2, Nkap, Nkiras2, Nme6, Nme7, Noa1, Noc4l, Nol12, Arc, Nop10, Nop2, Nop56, Nop58, Nopchap1, Nosip,
Npat, Nploc4, Npm1, Nptxr, Nr2f6, Nr4a1, Nrarp, Nras, Nrep, Nrip1, Nrm, Nsl1, Nsmce1, Nsmce4a, Nt5c3, Nthl1, Nuak2, Nubp2, Nucb2, Nudc, Nudcd2, Nudt1, Nudt4, Nudt5, Nuf2,
Nufip2, Nup107, Nup133, Nup188, Nup205, Nup35, Nup37, Nup50, Nup54, Nup62, Nup85, Nup93, Nupr1, Lnpk, Nvl, Nxf1, Oat, Obi1, Odf2, Odf2l, Ogg1, Oip5os1, Olr1, Opa1, Orc1,
Orc2, Orc5, Ormdl1, Osbp, Osbpl2, Osgin1, Ost4, Ostm1, Otud6b, Otulin, Oxr1, Pacs2, Paf1, Pagr1a, Paics, Pak4, Palb2, Paqr4, Pard6a, Parp1, Parp2, Parpbp, Pask, Patl1, Pbdc1,
Pbk, Pbrm1, Pcbd2, Pcbp1, Pcdh10, Pclaf, Pcna, Pcnt, Pcnx3, Pde12, Pde6d, Pdia4, Pdia5, Pdia6, Pdlim1, Pdpk1, Pdss1, Pdxp, Peds1, Pelo, Pex12, Pex14, Pex19, Pfas, Pfdn6,
Pfkl, Pfkp, Pgd, Pigf, Pgghg, Pgrmc2, Pgs1, Phactr4, Phb2, Phf13, Phf23, Phgdh, Pias3, Pif1, Piga, Pigm, Pigw, Pih1d1, Pih1d2, Pik3c3, Pikfyve, Pim3, Pin1, Pisd-ps2, Pithd1,
Pitrm1, Pkia, Pkm, Pkmyt1, Pkn2, Plagl2, Plekha4, Plekha8, Plekhg2, Plekhh3, Plekhj1, Plin3, Plk1, Plk4, Plxnb2, Pml, Pmm2, Pmpca, Pms1, Pms2, Pnpla6, Poc5, Pola1, Pola2, Pold1,
Pold2, Pold3, Poldip2, Pole2, Pole3, Pole4, Poll, Poln, Polr1f, Polr1g, Polr1has, Polr2d, Polr2m, Polr3b, Polr3e, Polr3h, Polr3k, Pom121, Pop4, Popdc1, Popdc3, Pot1b, Ppargc1b, Ppcdc, Ppfibp1,
Ppib, Ppic, Ppih, Ppil4, Ppip5k2, Ppp1r15a, Ppp1r16a, Ppp1r37, Ppp1r7, Ppp1r8, Ppp2r2d, Ppp4r3a, Ppp6r3, Pprc1, Pradc1, Prc1, Prcc, Prdx1, Prep, Prickle1, Prim1, Prim2, Primpol, Prkab1, Prkag1,
Pkd1, Prkd2, Prpf18, Prpf19, Prpf3, Prpf31, Prpf38a, Prpf38b, Prpf4, Prpf4b, Prps1l3, Psma7, Psmb2, Psmb6, Psmb7, Psmc2, Psmc3, Psmc3ip, Psmc4, Psmd12, Psmd2, Psmd3, Psmd7, Psmd9, Psmf1,
Psmg3, Pspc1, Psrc1, Ptar1, Ptbp1, Ptcd1, Ptcd2, Ptcd3, Pten, Ptges3, Ptk2, Ptpn23, Ptprk, Ptpru, Puf60, Pum2, Pwwp2a, Pxk, Pxylp1, R3hcc1, Rab10, Rab11b, Rab23, Rab34, Rabgap1,
Rabggtb, Rack1, Rad1, Rad17, Rad18, Rad50, Rad51ap1, Rad51c, Rad54b, Rad54l2, Rad9a, Raf1, Ramac, Ranbp2, Ranbp3, Ranbp6, Rangap1, Rap2b, Rapgef6, Raph1, Rasa3, Rasal2, Rasd1, Rasl11a, Raver1,
Rbbp4, Rbbp5, Rbl1, Rbl2, Rbm14, Rbm15, Rbm17, Rbm22, Rbm38, Rbm4b, Rbm6, Rbm8a, Rbmx2, Rbmxl1, Rce1, Pan2, Rdm1, Recql, Reep4, Relch, Relt, Rex1bd, Rfc2, Rfc3, Rfc4,
Rfc5, Rgmb, Rhbdd3, Rhebl1, Rhob, Rhot1, Ring1, Ripk1, Rmi2, Rmnd1, Rmnd5a, Rnaseh1, Rnaseh2a, Rnaseh2b, Rnaseh2c, Rnd3, Rnf126, Rnf157, Rnf170, Rnf181, Rnf227, Rnf24, Rnf4, Rnf41, Rnf8,
Rngtt, Rnu11, Rpa1, Rpap3, Rpia, Rpl10a, Rpl11, Rpl22, Rpl27, Rpl28, Rpl3, Rpl35a, Rpl4, Rpl41, Rpl7a, Rpl8, Rpl9, Rpn1, Rpn2, Rpp30, Rps11, Rps13, Rps16, Rps19bp1, Rps2,
Rps20, Rps3a1, Rps5, Rps6ka5, Rps6kb1, Rps7, Rps8, Rpsa, Rpusd2, Rrm1, Rrm2, Rrm2b, Rrn3, Rsl1d1, Rsrp1, Rtn4ip1, Rubcn, Rusc2, Rwdd1, Rwdd4a, Saal1, Sack1d, Sapcd2, Sarnp, Sars2,
Sart1, Sass6, Sbf1, Scaf8, Scarb2, Sccpdh, Scfd2, Sclt1, Scpep1, Scrib, Scx, Sdf2l1, Sdhaf3, Sdhd, Sec22b, Sec22c, Sec23b, Secisbp2, Seh1l, Selenoh, Senp2, Senp8, Sephs2, Serbp1, Serhl,
Serp1, Serpinb6a, Sertad1, Setdb2, Setx, Sf3a3, Sf3b2, Sap130, Sf3b5, Sfswap, Sfxn2, Sgms1, Spp1, Sgpp1, Sh3bgrl2, Sh3gl1, Sh3glb1, Shcbp1, Shmt1, Shq1, Siah1b, Sipa1, Sirt1, Siva1, Six1, Skp2,
Slc12a2, Slc15a4, Slc17a5, Rfc1, Slc1a5, Slc20a1, Slc25a10, Slc25a11, Slc25a16, Slc25a17, Slc25a19, Slc25a25, Slc25a3, Slc25a32, Slc25a37, Slc25a40, Slc25a42, Slc26a6, Slc30a7, Slc31a1, Slc31a2, Slc33a1, Slc35a3, Slc38a2, Slc39a6,
Slc39a7, Slc3a2, Slc44a1, Slc4a2, Rft1, Slc52a2, Slc61a1, Slc6a6, Slc71a2, Slc7a1, Slc7a6os, Slc9a1, Slf1, Slfnlnc, Smad6, Smarcc1, Smarcd2, Smc1a, Smc2, Smc4, Smc5, Smc6, Smdt1, Smg5, Smg8, Smpd4,
Smyd3, Smyd4, Snapc3, Snd1, Snhg12, Snhg15, Snhg16, Snhg26, Snhg4, Snord104, Snrnp27, Snrnp48, Snrnp70, Snrpb, Snrpb2, Snrpc, Snrpd2, Snrpe, Snrpg, Snu13, Snupn, Snw1, Snx1, Snx14, Snx18,
Snx27, Snx5, Snx7, Sod2, Son, Sorbs1, Sos1, Sox11, Sp3, Spag5, Spata24, Spc24, Spc25, Spcs3, Spdl1, Specc1l, Spg7, Spice1, Spout1, Spryd3, Spsb3, Sptssa, Sqle, Sqstm1, Add1,
Srek1ip1, Srgap2, Srp9, Srrm1, Srsf7, Srxn1, Ss18, Ss18l1, Ssbp1, Ssu72, Stard6, Stard7, Stat1, Stat2, Stip1, Stk17b, Stk35, Stk35os1, Stk38, Stk4, Stmn1, Stoml2, STRA13, Strap, Strip2,
Stx12, Stx18, Sub1, Sumo1, Supt16, Supv3l1, Surf6, Susd6, Suv39h2, Swi5, Syngr1, Syngr2, Tab1, Taf12, Taf15, Taf1d, Taf4b, Taf5, Taf6, Tamm41, Tars2, Tatdn1, Tatdn3, Tbc1d15, Tbc1d19,
Tbc1d31, Tbc1d5, Tbcd, Tbp, Tbx3, Tcea1, Tcerg1, Tcf19, Tcf4, Tcof1, Tdp1, Tdp2, Tepsin, Terf1, Terf2, Tet3, Tex10, Tex30, Tfcp2, Tfdp2, Tfeb, Tfpt, Thada, Thbd, Thoc2,
Thoc3, Thop1, Ticrr, Timm13, Timm21, Timm22, Timmdc1, Tinf2, Tjap1, Tlnrd1, Tm7sf2, Tm9sf4, Tma16, Tmco1, Tmco4, Tmed3, Tmem101, Tmem107, Tmem109, Tmem126a, Tmem134, Tmem144, Tmem165, Tmem167, Tmem184b,
Tmem186, Tmem209, Tmem222, Tmem234, Tmem242, Tmem250, Tmem256, Tmem39b, Tmem69, Tmem80, Tmem87a, Tmod3, Tmx1, Tmx2, Tnfaip1, Tnfrsf12a, Tnpo1, Tob1, Togaram1, Tom1l2, Tomm22, Tomm40, Tomm70a, Tonsl, Top1,
Topbp1, Tor1a, Tor1aip2, Tpd52l2, Tpgs2, Tpk1, Tpp2, Tppp3, Tpr, Tpx2, Tra2a, Traip, Trappc2b, Trappc5, Trappc6a, Triap1, Trib1, Trim68, Trip13, Trir, Trmt11, Trmt2a, Trmt44, Trnt1, Troap,
Trp53inp1, Trp53inp2, Trp53rkb, Trpc2, Trub2, Tsc2, Tsen15, Tsen2, Tsnax, Tspyl1, Tsr1, Tsr2, Ttk, Ttc13, Ttc14, Ttc19, Ttc21b, Ttc28, Ttc4, Ttc9c, Ttl, Ttll12, Ttll13, Tubb2a, Tubb5,
Tubb6, Tube1, Tubgcp2, Tubgcp3, Tubgcp4, Tubgcp6, Tusc3, Twf1, Twnk, Txnip, Txnl1, Txnl4a, Tyms, Tzmp1, Uba2, Ubap1, Ubap2l, Ubb, Ube2b, Ube2g1, Ube2g2, Ube2t, Ubfd1, Ubl5, Ubn1,
Ubp1, Ubxn1, Uchl3, Uchl5, Uck1, Uevld, Ufsp1, Uhrf1, Uhrf2, Uimc1, Ulk2, Umad1, Unc50, Unc5b, Unk, Upf3b, Uqcc5, Usp24, Usp38, Usp39, Usp46, Usp5, Usp6nl, Uspl1, Utp14b,
Utp15, Utp23, Utp4, Utp6, Vamp3, Vasp, Vdac3, Vegfa, Vim, Vma21, Vps16, Vps18, Vps28, Vps37b, Blm, Vps72, Vrk1, Wapl, Washc2, Wasl, Wdhd1, Wdr33, Wdr45b, Wdr48, Wdr5,
Wdr54, Wdr70, Wdr73, Wdr75, Wdr76, Wdr89, Wdr90, Wee1, Wls, Wnk1, Wnt9a, Wrap53, Wrap73, Wsb1, Wwox, Xlr, Xpo4, Xrcc1, Xrcc2, Xrcc3, Xrcc4, Xrcc5, Xrcc6, Xrn1, Xtbd1,
Yif1b, Yipf5, Ythdf1, Ythdf2, Ythdf3, Ywhae, Zbtb25, Zbtb46, Zbtb49, Zbtb5, Zcchc2, Zcwpw1, Zdhhc24, Zdhhc3, Zdhhc4, Zfand2a, Zfand4, Zfand5, Zfp101, Zfp143, Zfp148, Zfp213, Zfp280b, Zfp335, Zfp35,
Zfp36l1, Zfp382, Zfp383, Zfp386, Zfp398, Zfp451, Zfp472, Zfp511, Zfp512, Zfp521, Zfp560, Zfp62, Zfp622, Zfp639, Zfp68, Zfp688, Zfp707, Zfp763, Zfp808, Zfp81, Zfp821, Zfp825, Zfp830, Zfp850, Zfp862-ps,
Zfp871, Zfp90, Zfp930, Zfp956, Zfp961, Zfyve16, Zfyve21, Zgrf1, Zic5, Zik1, Zkscan5, Zmiz1, Zmym1, Zng1, Znhit3, Zranb3, Zscan22, Zscan29, Zswim7, Zswim9, Zup1, Zwilch, Zwint
